Relations of Homo sapiens ZXDA in curated interaction databases, through Pathway Commons

ZXDA interacts with CENPB (BioGRID) [PMID 35813202]; CIITA (IntAct) [PMID 17493635]; CSNK2A1 (BioGRID) [PMID 35813202]; CSNK2A2 (BioGRID) [PMID 35813202]; CSNK2B (BioGRID) [PMID 35813202]; CUL1 (BioGRID) [PMID 35813202]; FBXO38 (BioGRID) [PMID 35813202]; PPP2R2A (BioGRID) [PMID 35813202]; PPP6C (BioGRID) [PMID 35813202]; RBX1 (BioGRID) [PMID 35813202]; SKP1 (BioGRID) [PMID 35813202]; SUGT1 (BioGRID) [PMID 35813202]; VIRMA (BioGRID) [PMID 29507755]; ZXDC (IntAct) [PMID 17493635].